Organism: Homo sapiens
Source: ChEA3 tissue library, heart
Content: genes co-expressed with the factor in samples of this tissue

Co-expressed genes (300):
NECAB3, PANK4, P4HTM, REPIN1, B4GAT1, POLRMT, MIB2, PPP2R1A, BCKDHA, ELAC2, IL11RA, CTBP1, ZNF853, TUFM, APBB1, HDAC5, THRA, UCKL1, PPP1R26, PMPCA, ULK3, HACL2, TAFAZZIN, PRPF40B, TSPOAP1,
BCAT2, SPG7, FCSK, RGL2, PTGES2, TLE2, ROGDI, COQ4, HEXD, ARRDC1, ACTR1B, PACS2, THAP4, RNF31, SPSB3, FAM3A, SCRN2, FAHD2B, PCIF1, MIGA2, MAPK8IP3, TMEM129, MRPL38, CIAO3, ACAD8,
ACAP3, TMEM201, USF2, EEFSEC, SNTA1, ASPSCR1, CUEDC2, SGTA, HDAC11, SHARPIN, URGCP, YJU2B, GPS1, INTS11, TRAP1, TLE5, ZFTRAF1, INPP5E, GALT, IVD, ALDH4A1, PLEKHH3, CRIP2, HDHD5, TMEM94,
TOM1, SLC25A11, DELE1, NDUFS8, ZER1, PHF2, CCDC22, ARHGEF10L, MAN2C1, EEF1A2, JUP, MOAP1, THAP11, VEGFB, GPSM1, SH2B1, IDH3G, DUS1L, LAMB2, ALKBH5, CDK9, COQ8B, ZNF276, CASKIN2, MRPS26,
HABP4, NDUFA11, SELENOW, CRAT, DENND4B, BAP1, MED24, RALGDS, ACAD9, RAB40C, DMAC2, SLC25A42, DNAJA3, PRDX2, ACBD4, JPH2, SDR39U1, TFEB, MTFR1L, R3HCC1, ABTB2, PDK2, XAB2, NDUFB8, PREB,
FASTK, ARAF, GBA2, ETFB, ERCC1, PYGB, ZNF768, BSG, NUDT16L1, RABEP2, GORASP1, PIN1, SLC27A1, LRRC14, DAB2IP, TARS2, CHKB, DUSP22, SIRT3, EIF2B5, CTDSP1, NPEPL1, IRF2BP1, MDH2, CYC1,
TAB1, ATP5MC2, PPP5C, NAXD, BCS1L, PACSIN2, NDUFB11, LTBP4, FPGS, POLM, POLL, MIEF2, ENTPD6, NDUFAF3, GYS1, HSD17B8, PEBP1, IGHMBP2, ZNF76, ECHS1, AKAP8L, BAG6, SEMA3B, FXR2, SMG5,
BCKDK, MAF1, PACSIN3, PGAP3, DHPS, PPP1R12C, SELENOO, EIF3K, PPP1R3F, DPH7, RNF5, RHOT2, FBXW5, SCMH1, DPP7, DHX30, TAF1C, RAB11B, ECSIT, SPATA20, ZNF219, ACO2, DTX3, NFYC, ARVCF,
SMARCD3, AAMP, MUL1, DHRS11, PCBD1, VPS28, PPP2R3B, LRRC47, TNIP1, PYCR2, ST3GAL3, MBD1, MRPL28, FAHD2A, NELFB, TMEM205, GAMT, HID1, TSNARE1, ECH1, DCXR, SAT2, CLUH, SGSM3, PDXP,
CDIP1, NDUFS2, KAT5, RASGRP2, NCKIPSD, ATP5F1B, UBL7, TMEM203, GTPBP6, PLA2G4B, KLHL30, FBXW4, POLD2, BRAT1, RPP25L, RSAD1, PPIF, USP20, JMJD7, GPX4, CAND2, DNM2, TTC38, EPHX2, ABHD8,
RASSF4, TRMU, MPP2, TUBG2, CRELD1, IL17RC, MCRS1, CDC34, TMEM8B, NAXE, REX1BD, POMGNT1, TYK2, NDUFV1, ASB13, ADRA2B, PPP6R2, ZNF444, INO80E, EIF3G, ABHD14A, TIMM44, ACOT8, SAMM50, POMGNT2,
TRAPPC9, FBRSL1, MARK2, NDUFA10, MUS81, DNPEP, ATP5IF1, LRCH4, SNAPIN, FIZ1, CH507-9B2.3, BRF1, HINT2, ACOT2, SPEG, RBM42, SNAP47, UCK1, ATG16L2, COA3, C3orf18, PWWP2B, ARPIN-AP3S2, SDHA, PHF1

Transcription factor: ZSCAN18 (zinc finger and SCAN domain containing 18)
